# mandibulofacial dysostosis with alopecia

Organism: Homo sapiens
Source: GenCC gene-disease validity submissions

Genes (1):
- EDNRA (endothelin receptor type A): moderate (autosomal dominant, Ambry Genetics); strong (autosomal dominant, Labcorp Genetics (formerly Invitae)) PMID:16116593 PMID:25772936; supportive (autosomal dominant, Orphanet) PMID:25772936; definitive (autosomal dominant, G2P) PMID:25772936; 1 more

Identifier: MONDO:0014608
